Phenotype: abnormal nuclear morphology
Species: Schizosaccharomyces pombe
Database: PomBase single-locus phenotype annotations
Description: A physical cellular phenotype in which the size, shape, or structure of the nucleus is abnormal.
Identifier: FYPO:0002256
Synonyms: deformed nucleus; nuclear morphology defects
Parent terms: is a abnormal nucleus
Child terms with annotated genes: abnormal nuclear morphology during vegetative growth (119); enlarged nucleus (18); fragmented nucleus (36); elongated nucleus (8); abnormal nuclear morphology during G0 (6); abnormal nuclear morphology during meiotic cell cycle (16)

Genes whose perturbation gives this phenotype (5):
- cnp1 (centromere-specific histone H3 CENP-A): cnp1-GFP (fusion_or_chimera, Overexpression, microscopy) PMID:25298518
- mis17 (kinetochore protein Mis17): mis17delta (deletion, microscopy) PMID:30759079
- ndc80 (protein Ndc80): ndc80delta (deletion, microscopy) PMID:30759079
- pik3 (phosphatidylinositol 3-kinase Pik3): pik3delta (deletion, microscopy) PMID:12557273
- spc24 (protein Spc24): spc24delta (deletion, microscopy) PMID:30759079

Further genes annotated to more specific terms (142):
- rpa2 (DNA-directed RNA polymerase I core subunit Rpa2)
- ask1 (DASH complex subunit Ask1)
- spo14 (GDP/GTP exchange factor Spo14)
- cdc18 (MCM loader)
- cbf11 (DNA-binding transcription factor, CBF1/Su(H)/LAG-1 family Cbf11)
- cdc25 (protein tyrosine phosphatase Cdc25)
- mis18 (kinetochore protein Mis18)
- tts1 (tetra-spanning protein 1)
- byr4 (two-component GAP Byr4)
- alp4 (gamma tubulin complex GCP2 subunit Alp4)
- wee1 (protein kinase Wee1)
- rec8 (meiotic cohesin complex kleisin subunit Rec8)
- brr6 (nuclear envelope protein Brr6/Brl1)
- msd1 (microtubule-anchoring factor Msd1)
- prp2 (U2 small nuclear RNA auxiliary factor small subunit, U2AF-59)
- alp7 (kinetochore-associated protein Alp7)
- rbm10 (RNA-binding protein)
- sey1 (GTP-binding protein Sey1)
- crm1 (karyopherin/importin beta family nuclear export signal receptor Crm1)
- bqt1 (bouquet formation protein Bqt1)
- prp16 (ATP-dependent RNA helicase Prp16)
- fkh2 (DNA-binding forkhead transcription factor Fkh2)
- fas2 (fatty acid synthase alpha subunit Fas2)
- ppr3 (PPR repeat-containing protein Ppr3)
- ptp4 (phosphatidate cytidylyltransferase Ptp4)
- cdc6 (DNA-directed DNA polymerase delta Cdc6)
- mto1 (gamma tubulin complex linker Mto1)
- lem2 (LEM domain nuclear inner membrane protein Heh1/Lem2)
- trz2 (3'-tRNA-processing endonuclease Trz2)
- mog1 (Ran GTPase-binding protein Mog1)
- alp6 (gamma tubulin complex GCP3 subunit Alp6)
- aut12 (autophagy associated protein Aut12)
- rad55 (DNA recombination mediator, RecA family ATPase Rad55/Rhp55)
- edc1 (protein Edc1)
- kms1 (protein Kms1)
- cut3 (condensin complex SMC subunit Smc4)
- ppr10 (protein Ppr10)
- fin1 (NIMA-like serine/threonine protein kinase Fin1)
- atg1 (autophagy serine/threonine protein kinase Atg1)
- csn1 (COP9/signalosome complex subunit Csn1)
- smc5 (Smc5-6 complex SMC P-loop ATPase subunit Smc5)
- nse3 (Smc5-6 complex non-SMC MAGE family subunit Nse3)
- pch1 (P-TEFB-associated cyclin T Pch1)
- ima1 (inner nuclear membrane protein Ima1)
- wis1 (mitogen-activated protein kinase kinase Wis1)
- tht1 (nuclear membrane protein Tht1)
- drc1 (DNA replication preinitiation complex assembly protein)
- bir1 (survivin Bir1)
- mis14 (MIS12/MIND complex Mis14/Nsl1)
- alm1 (nucleoporin Alm1)
- ase1 (antiparallel microtubule cross-linking factor Ase1)
- sty1 (mitogen-activated protein kinase Sty1)
- dfp1 (Hsk1-Dfp1 kinase complex regulatory subunit Dfp1)
- taz1 (telomere length regulator)
- sec31 (COPII-coated vesicle-associated protein Sec31)
- meu10 (GPI-anchored protein Meu10)
- man1 (LEM domain-containing protein Man1)
- rik1 (CLRC ubiquitin ligase complex WD repeat protein Rik1)
- orc4 (origin recognition complex subunit Orc4)
- ade7 (phosphoribosylaminoimidazolesuccinocarboxamide synthase)
- orc1 (origin recognition complex subunit Orc1)
- mis6 (centromere connector protein mis6)
- kms2 (protein Kms2)
- dss1 (proteasome regulatory particle lid subunit Dss1)
- rna14 (cleavage and polyadenylation specificity factor complex subunit Rna14)
- les1 (nuclear bridge Ish domain protein Les1)
- ddb1 (protein Ddb1)
- hrp1 (CENP-A chaperone, CHD family Hrp1)
- ade6 (phosphoribosylaminoimidazole carboxylase Ade6)
- cut11 (spindle pole body docking protein Cut11)
- plo1 (Polo kinase Plo1)
- mcl1 (DNA polymerase alpha accessory factor Mcl1)
- pol1 (DNA-directed DNA polymerase alpha catalytic subunit POL1)
- rad3 (ATR checkpoint kinase Rad3)
- ppc89 (protein Ppc89)
- ppr4 (translation regulator Ppr4)
- rst2 (DNA-binding transcription factor, glucose starvation sensing, Rst2)
- nup189 (nucleoporin Nup98 and Nup96)
- ppb1 (calcium-dependent serine/threonine protein phosphatase calcineurin catalytic subunit Ppb1)
- cdc13 (G2/M B-type cyclin Cdc13)
- ade5 (phosphoribosylglycinamide formyltransferase)
- psf2 (GINS complex subunit Psf2)
- cdc31 (centrin)
- spg1 (GTPase Spg1)
- ade8 (adenylosuccinate lyase Ade8)
- mis12 (MIS12/MIND complex Mis12)
- mhf1 (protein mhf1)
- pmm1 (phosphomannomutase Pmm1)
- atg7 (activating enzyme Atg7p)
- vps4 (AAA family ATPase Vps4)
- akr1 (palmitoyltransferase Akr1)
- mis16 (histone H4 chaperone, CENP-A recruiting complex CENP-A chaperone Mis16)
- cut7 (kinesin-5 family plus-end directed microtubule motor, bimC subfamily Cut7)
- nse2 (Smc5-6 complex non-SMC SUMO ligase subunit Nse2)
- nem2 (protein phosphatase regulator Nem2)
- ams2 (GATA-type transcription factor Ams2)
- mcb1 (mini-chromosome maintenance complex-binding protein mcb1)
- dre4 (splicing-associated factor Dre4)
- bsd1 (heavy metal ion homeostasis protein)
- ppr6 (PPR-repeat protein ppr6)
- apq12 (nuclear membrane organization protein Apq12)
- hsk1 (Dbf4(Dfp1)-dependent protein kinase Hsk1)
- ade4 (amidophosphoribosyltransferase Ade4)
- nda2 (tubulin alpha 1)
- skp1 (SCF ubiquitin ligase complex subunit Skp1)
- pkl1 (kinesin-14 family minus-end directed microtubule motor Pkl1)
- rdh54 (ATP-dependent DNA translocase Rdh54)
- pim1 (RCC1 family Ran GEF)
- rad54 (DNA repair protein)
- hst4 (histone deacetylase, Sirtuin family, NAD-dependent Hst4)
- sbp1 (Ran GTPase-binding protein Sbp1)
- bqt2 (bouquet formation protein Bqt2)
- sar1 (Arf family GTPase SAR1)
- mis19 (protein Mis19)
- atg14 (protein Atg14)
- spp1 (DNA primase catalytic subunit Spp1)
- ned1 (lipin, phosphatidate phosphatase Ned1)
- cut6 (acetyl-CoA/biotin carboxylase)
- atg6 (beclin family protein)
- cut12 (protein Cut12)
- rad51 (RecA family recombinase RAD51)
- top3 (DNA topoisomerase III)
- cut2 (securin cut2)
- nnf1 (MIS12/MIND complex subunit Nnf1)
- rap1 (telomere-binding protein Rap1)
- ade10 (bifunctional IMP cyclohydrolase/phosphoribosylaminoimidazolecarboxamideformyltransferase)
- nem1 (Nem1-Spo7 phosphatase complex catalytic subunit Nem1)
- rtn1 (reticulon Rtn1)
- dbs2 (protein Dbs2)
- tgs1 (RNA methyltransferase Tgs1)
- rad4 (BRCT domain protein Rad4)
- rum1 (CDK inhibitor Rum1)
- meu14 (sporulation specific PIL domain protein Meu14)
- dpb2 (DNA polymerase epsilon catalytic subunit B Dpb2)
- pds5 (sister chromatid cohesion factor Pds5)
- skb15 (p21-activated protein kinase inhibitor Skb15)
- klp6 (kinesin-8 family plus-end directed microtubule motor Klp6)
- bqt4 (integral nuclear inner membrane protein Bqt4)
- nse1 (Smc5-6 complex ubiquitin-protein ligase E3 subunit Nse1)
- mis15 (kinetochore protein Mis15)
- plb1 (lysophospholipase 1)
- nda3 (beta-1 tubulin)
